Gene group: Cytosolic methionine transfer rnas (TRNA-C-MET)
Species: Drosophila melanogaster
Database: FlyBase gene groups
Identifier: FBgg0000405
Parent terms: subgroup of Cytosolic transfer rnas (TRNA-C)
Child terms with annotated genes: Cytosolic methionine-cat transfer rnas (TRNA-C-MET-CAT) (12)

Cytosolic methionine-cat transfer rnas (TRNA-C-MET-CAT) (12):
tRNA:iMet-CAT-1-1, tRNA:iMet-CAT-1-2, tRNA:iMet-CAT-1-3, tRNA:iMet-CAT-1-4, tRNA:iMet-CAT-1-5, tRNA:iMet-CAT-2-1, tRNA:Met-CAT-1-1, tRNA:Met-CAT-1-2, tRNA:Met-CAT-1-3, tRNA:Met-CAT-1-4, tRNA:Met-CAT-1-5, tRNA:Met-CAT-2-1
